PMC5993156-mmc6.xlsx-Supp Table5 Buffalo Down muscle-Supplemental Table 5 Read Counts And Q-Values Of MEI Impacted Genes With Reduced Expression In Muscle In River Buffalo
Homo sapiens, Enrichr library Rummagene signatures

Study: PMC5993156
Set type: gene sets mined from supplementary tables of open-access papers
Resource: https://rummagene.com/

Labelled down (52):
- ALDH1A1 (aldehyde dehydrogenase 1 family member A1)
- ALG10 (ALG10 alpha-1,2-glucosyltransferase)
- ALG10B (ALG10 alpha-1,2-glucosyltransferase B)
- ANAPC13 (anaphase promoting complex subunit 13)
- ANXA3 (annexin A3)
- ARL14EP (ARF like GTPase 14 effector protein)
- ASAH1 (N-acylsphingosine amidohydrolase 1)
- ATP6V1D (ATPase H+ transporting V1 subunit D)
- CCNG1 (cyclin G1)
- CDH11 (cadherin 11)
- CHP1 (calcineurin like EF-hand protein 1)
- CLCN4 (Cl-/H+ antiporter 4)
- DAB2 (DAB adaptor protein 2)
- DAZAP2 (DAZ associated protein 2)
- DHRS7C (dehydrogenase/reductase 7C)
- DNAJC10 (DnaJ heat shock protein family (Hsp40) member C10)
- EPM2A (EPM2A glucan phosphatase, laforin)
- FAR2 (fatty acyl-CoA reductase 2)
- FRZB (frizzled related protein)
- FUCA1 (alpha-L-fucosidase 1)
- GEMIN8 (gem nuclear organelle associated protein 8)
- GLO1 (glyoxalase I)
- GLOD4 (glyoxalase domain containing 4)
- H3-3A (H3.3 histone A)
- H3-5 (H3.5 histone)
- JUP (junction plakoglobin)
- LDHA (lactate dehydrogenase A)
- LIMS1 (LIM zinc finger domain containing 1)
- MME (membrane metalloendopeptidase)
- MSRB2 (methionine sulfoxide reductase B2)
- MTUS1 (microtubule associated scaffold protein 1)
- OLFML2B (olfactomedin like 2B)
- PDGFRA (platelet derived growth factor receptor alpha)
- PEBP1 (phosphatidylethanolamine binding protein 1)
- PLBD1 (phospholipase B domain containing 1)
- PNPLA2 (patatin like domain 2, triacylglycerol lipase)
- POGLUT3 (protein O-glucosyltransferase 3)
- PRDX6 (peroxiredoxin 6)
- PRKACB (protein kinase cAMP-activated catalytic subunit beta)
- PRPSAP1 (phosphoribosyl pyrophosphate synthetase associated protein 1)
- QPCT (glutaminyl-peptide cyclotransferase)
- RABEPK (Rab9 effector protein with kelch motifs)
- RET (ret proto-oncogene)
- SESN3 (sestrin 3)
- SGCE (sarcoglycan epsilon)
- SUMO2 (small ubiquitin like modifier 2)
- TBKBP1 (TBK1 binding protein 1)
- TIMP2 (TIMP metallopeptidase inhibitor 2)
- TIPRL (TOR signaling pathway regulator)
- TMA7 (translation machinery associated 7 homolog)
- TMA7B (translation machinery associated 7 homolog B)
- ZDHHC13 (zDHHC palmitoyltransferase 13)
